Organism: Homo sapiens
Source: GTRD 20.06 (part 3 of 3)
Method: at least one ChIP-seq meta-cluster of the factor in the promoter, -1000 to +100 bp from the transcription start site

Bound genes, continued:
NNT, NOA1, NOAZFP, NOB1, NOCT, NODAL, NOL12, NOL3, NOL4L, NOL8, NONO, NOP10, NOP16, NOP2, NOP56, NOP9, NOPCHAP1, NORAD, NOS3, NOVA1, NOVA1-DT, NOX5, NPAS2, NPC1, NPC1L1,
NPHP1, NPHP3, NPHP3-ACAD11, NPHP3-AS1, NPHP4, NPHS1, NPIPB14P, NPIPB15, NPIPB2, NPLOC4, NPM1, NPM2, NPR1, NPTXR, NQO1, NQO1-DT, NQO2, NQO2-AS1, NR1D1, NR1D2, NR1H2, NR1I3, NR2F1, NR2F1-AS1, NR2F2,
NR2F2-AS1, NR2F6, NR4A1AS, NR4A2, NR4A3, NR5A2, NRAS, NRBP1, NREP, NRF1, NRG1, NRIP2, NRM, NRN1L, NRSN2, NRSN2-AS1, NRTN, NRXN1, NRXN1-DT, NRXN2, NSA2, NSD1, NSD3, NSMCE1, NSMCE1-DT,
NSMCE4A, NSRP1, NSUN2, NSUN4, NT5C1A, NTMT1, NTN4, NTNG1, NTPCR, NTS, NTSR1, NUB1, NUBPL, NUCLEOLIN, NUDT1, NUDT15, NUDT4, NUDT5, NUDT9, NUF2, NUP133, NUP155, NUP188, NUP205, NUP214,
NUP35, NUP54, NUP62, NUP93, NUP98, NUPR1, NUTF2, NUTM1, NXF1, NXN, NXT1, NYAP2, NYNRIN, OARD1, OAZ1, OBSL1, OCEL1, OCIAD1, ODAD2, ODF2L, OGDH, OGDHL, OGFOD2, OGFOD3, OGFR,
OGG1, OLA1, OLFM1, OLFM2, ONECUT2, OPRM1, OPTN, OR10G3, OR10H3, OR1I1, OR2B6, OR2L6P, OR2U1P, OR51D1, OR52J1P, OR52V1P, ORAI2, ORAI3, ORC2, ORC4, ORMDL3, OSBPL3, OSBPL5, OSCAR, OSGIN1,
OTOP2, OTUD3, OTUD7A, OTUD7B, OTX1, OVOL2, OVOS2P, OXNAD1, OXR1, P2RX4, P2RX6, P3H1, P3H3, P3H4, P4HA1, P4HB, PABPC1, PABPC1L, PABPC4, PABPN1, PACRG, PACRGL, PACSIN1, PAH, PAIP1,
PAIP1P1, PAK1, PAK1IP1, PAK2, PALB2, PALM, PALM3, PALS2, PAM, PAM16, PAN2, PAN3, PANK2, PANK4, PAPPA, PAQR4, PAQR6, PAQR7, PAQR8, PARD3, PARD3B, PARK7, PARN, PARP11-AS1, PARP2,
PARP4, PARVB, PATJ, PATL1, PATL1-DT, PAX6, PAX8, PAX8-AS1, PAX9, PAXBP1, PAXBP1-AS1, PAXIP1, PAXIP1-DT, PBLD, PBOV1, PBRM1, PBX1, PBX2, PBXIP1, PCA3, PCBD2, PCBP1-AS1, PCBP2, PCBP2-OT1, PCBP4,
PCCB, PCDH1, PCDH20, PCDH8, PCDH9, PCGF1, PCGF2, PCGF3, PCIF1, PCK2, PCM1, PCMTD2, PCNA, PCNT, PCNX3, PCOLCE, PCOLCE-AS1, PCSK5, PCSK6, PCSK7, PCYOX1, PDCD1, PDCD4, PDCD6, PDE11A,
PDE1C, PDE2A, PDE4C, PDE4D, PDE6D, PDE7B, PDE8A, PDE9A, PDGFRB, PDK2, PDK4, PDLIM2, PDLIM7, PDZD7, PEAK1, PECAM1, PECR, PELP1-DT, PER2, PET100, PEX14, PEX3, PEX5, PFDN5, PFDN6,
PFKFB3, PFKFB3-AS1, PFKM, PGAM2, PGAM5, PGAP1, PGAP2, PGAP3, PGAP4, PGBD2, PGC, PGD, PGGT1B, PGK1, PGM2, PGS1, PHACTR1, PHACTR2, PHB1, PHB2, PHC1, PHC2, PHF1, PHF10, PHF12,
PHF14, PHF19, PHF20, PHF20L1, PHF21A, PHF21B, PHF23, PHF3, PHF5A, PHGDH, PHIP, PHKB, PHKG2, PHLDA1-AS1, PHLDB1, PHOSPHO1, PHYH, PHYHD1, PHYHIP, PHYHIPL, PI4KA, PIAS3, PID1, PIF1, PIGB,
PIGBOS1, PIGC, PIGF, PIGG, PIGL, PIGP, PIGT, PIH1D1, PIH1D2, PIK3C2B, PIK3R1, PIK3R2, PIKFYVE, PILRA, PIM1, PIM3, PIN1, PIP4P1, PIP5KL1, PIPOX, PISD, PITPNM1, PITPNM2, PKDCC, PKIB,
PKM, PKN2, PKNOX2, PLA2G4C, PLA2G6, PLAAT4, PLAGL2, PLAT, PLCD1, PLCD3, PLCD4, PLCG1, PLCZ1, PLD1, PLEK2, PLEKHA1, PLEKHA4, PLEKHA8, PLEKHA8P1, PLEKHB1, PLEKHF1, PLEKHF2, PLEKHG2, PLEKHG3, PLEKHG4,
PLEKHG4B, PLEKHG5, PLEKHH1, PLEKHH3, PLEKHM2, PLEKHM3, PLG, PLIN3, PLIN5, PLK1, PLOD3, PLP1, PLPP2, PLPP6, PLPPR1, PLPPR3, PLPPR5-AS1, PLS1, PLSCR3, PLSCR4, PLXDC1, PLXNA2, PLXNB1, PLXNB2, PLXND1,
PM20D2, PML, PMM1, PMS2CL, PMVK, PNKD, PNMT, PNN, PNP, PNPO, PNPT1, PNRC1, PNRC2, POC1B-GALNT4, POFUT1, POFUT4, POGK, POLD1, POLDIP3, POLG, POLG-DT, POLH, POLK, POLL, POLN,
POLR1B, POLR2B, POLR2H, POLR2J4, POLR3D, POLR3E, POLR3F, POLR3G, POM121, POMT1, POMT2, PON3, POP1, POP4, POR, POT1, POU2AF1, POU2AF3, POU2F1, POU2F2, POU2F3, PPARGC1A, PPAT, PPFIA1, PPFIA2,
PPFIA3, PPFIBP2, PPIA, PPIAP68, PPIE, PPIL3, PPIL6, PPM1A, PPM1B, PPM1D, PPM1F, PPM1G, PPM1H, PPME1, PPOX, PPP1CC, PPP1R12A-AS1, PPP1R14B, PPP1R14B-AS1, PPP1R15A, PPP1R15B, PPP1R16B, PPP1R21, PPP1R26, PPP1R3D,
PPP1R3E, PPP1R9A, PPP2R5A, PPP2R5C, PPP2R5D, PPP3CC, PPP3R1, PPP4C, PPP4R1, PPP4R2, PPP5C, PPP6R3, PPT2, PPT2-EGFL8, PPWD1, PRAG1, PRAME, PRAME-AS, PRAMEF20, PRB3, PRDM1, PRDM10-DT, PRDM11, PRDM8, PRDX1,
PRDX4, PRELID3A, PRELP, PREP, PREPL, PREX1, PRICKLE1, PRIM2, PRIMPOL, PRKAG1, PRKAR1A, PRKCA, PRKCE, PRKCH, PRKCI, PRKCSH, PRKD3, PRKD3-DT, PRKN, PRLR, PRM3, PRMT2, PRMT2IP, PRMT5, PRMT5-DT,
PRMT6, PRMT7, PRNP, PROCA1, PROCR, PROSER2, PROSER2-AS1, PROX1, PROX1-AS1, PROZ, PRPF18, PRPF31, PRR3, PRR7, PRRC1, PRRC2A, PRRC2B, PRRT1, PRRT2, PRRT4, PRRX1, PRSS27, PRSS33, PRSS53, PRTFDC1,
PRTG, PRXL2C, PSAP, PSAT1, PSCA, PSD, PSMA5, PSMB10, PSMB3, PSMD12, PSMD14, PSMD14-DT, PSMD5, PSMD7, PSMD9, PSME1, PSME2, PSME2P6, PSME3, PSME3IP1, PSME4, PSMF1, PSMG1, PSMG2, PSMG4,
PSTK, PTBP1, PTBP2, PTCD1, PTCD3, PTCH1, PTCHD4, PTDSS2, PTGES3, PTGFRN, PTGIR, PTGIS, PTHLH, PTK2, PTK2B, PTK7, PTMA, PTMS, PTN, PTP4A1, PTP4A2, PTPA, PTPN12, PTPN4, PTPN9,
PTPRD, PTPRD-AS1, PTPRD-DT, PTPRF, PTPRH, PTPRK, PTPRR, PTRHD1, PTX3, PUM2, PUS1, PUS10, PVR, PWP1, PXN-AS1, PXYLP1, PYCR1, PYGB, PYGL, PYROXD1, QKI, QPCT, QPCTL, QPRT, QRICH1,
QSER1, QTMAN, QTRT1, R3HCC1, R3HDM1, R3HDM2, R3HDM2-DT, R3HDML-AS1, RAB11A, RAB13, RAB17, RAB17-DT, RAB21, RAB26, RAB27A, RAB30, RAB30-DT, RAB33B-AS1, RAB34, RAB37, RAB3D, RAB3GAP1, RAB3GAP2, RAB40B, RAB4B,
RAB5A, RAB5B, RAB5IF, RAB7A, RABEP2, RABEPK, RABGAP1, RABGAP1L, RABGAP1L-DT, RABGEF1P1, RABGEF1P2, RABL3, RAD18, RAD21, RAD21-AS1, RAD51D, RAD52, RAE1, RAET1E, RAF1, RAI1, RAI14, RALB, RALGAPA2, RALGAPB,
RALGDS, RALGPS2, RALY, RAMP2, RAMP2-AS1, RAN, RANBP1, RANBP9, RAP1A, RAP1GAP, RAPGEF3, RAPGEF5, RAPGEFL1, RAPH1, RARA, RARG, RASA1, RASSF4, RASSF8-AS1, RB1, RBBP9, RBCK1, RBFADN, RBFOX1, RBFOX2,
RBIS, RBL1, RBM12, RBM12B, RBM12B-DT, RBM23, RBM26, RBM28, RBM33-DT, RBM34, RBM38, RBM39, RBM45, RBM47-AS1, RBM5, RBM8A, RBMS1, RBMS2, RBMXL1, RBP5, RBPJ, RBPJL, RBPMS, RBPMS-AS1, RBSN,
RCAN1, RCAN3, RCBTB2, RCC1, RCE1, RCL1, RCN1, RCOR2, RCOR3, RCSD1, RCVRN, RDH10, RDH8, RDM1P5, REC8, REEP3, REEP4, REG1B, REL-DT, RELA, REM2, REPIN1-AS1, RER1, RERE, RETREG2,
RETREG3, REV3L, REX1BD, RFK, RFTN2, RFWD3, RFX3, RFX4, RFX5, RFX5-AS1, RFX7, RGL2, RGL3, RGMB, RGMB-AS1, RGS1, RGS12, RGS14, RGS3, RGS5, RGS9, RHBDD2, RHBDF1, RHBDF2, RHNO1,
RHOB, RHOBTB1, RHOBTB3, RHOF, RHOG, RHOT2, RHOU, RIC8B, RIF1, RILP, RIN2, RING1, RIOK2, RIOX1, RIPK1, RIPK3, RIPOR1, RIPOR3, RIPOR3-AS1, RIPPLY1, RIT1, RMDN1, RMDN2, RMI1, RMI2,
RMND1, RMRP, RN7SK, RN7SKP113, RN7SKP172, RN7SKP247, RN7SKP260, RN7SKP276, RN7SKP43, RN7SKP66, RN7SL2, RN7SL263P, RN7SL296P, RN7SL332P, RN7SL369P, RN7SL455P, RN7SL498P, RN7SL51P, RN7SL521P, RN7SL525P, RN7SL58P, RN7SL600P, RN7SL615P, RN7SL672P, RN7SL688P,
RN7SL800P, RN7SL817P, RN7SL81P, RN7SL96P, RNA5SP121, RNA5SP232, RNA5SP267, RNA5SP294, RNA5SP34, RNA5SP341, RNA5SP352, RNA5SP383, RNA5SP414, RNASE10, RNASE11, RNASEH1, RNASEH2C, RNASEK, RNASEK-C17orf49, RNASET2, RND2, RNF10, RNF103, RNF121, RNF123,
RNF125, RNF130, RNF145, RNF157, RNF167, RNF170, RNF185, RNF187, RNF19A, RNF2, RNF20, RNF207, RNF212B, RNF213, RNF214, RNF216, RNF25, RNF31, RNF32, RNF32-DT, RNF40, RNF41, RNF43, RNGTTP1, RNH1,
RNPEP, RNPS1, RNU1-8P, RNU11, RNU2-39P, RNU2-58P, RNU2-63P, RNU4-1, RNU4-13P, RNU4-2, RNU4-49P, RNU4-64P, RNU4-82P, RNU5E-1, RNU5E-4P, RNU5E-6P, RNU5F-7P, RNU6-1019P, RNU6-1055P, RNU6-1061P, RNU6-1081P, RNU6-1137P, RNU6-1274P, RNU6-1277P, RNU6-1309P,
RNU6-167P, RNU6-227P, RNU6-310P, RNU6-338P, RNU6-370P, RNU6-477P, RNU6-484P, RNU6-584P, RNU6-609P, RNU6-615P, RNU6-629P, RNU6-680P, RNU6-7, RNU6-75P, RNU6-763P, RNU6-835P, RNU6-883P, RNU6-921P, RNU6ATAC11P, RNU6ATAC17P, RNU7-148P, RNU7-14P, RNU7-27P, RNU7-41P, RNU7-50P,
RNU7-94P, RNVU1-14, RNVU1-15, RNVU1-19, RNVU1-21, RNVU1-27, RNVU1-32, RNVU1-34, RNVU1-6, RNVU1-7, RNY1P10, RNY4P10, RNY4P16, ROBO1, ROBO2, ROBO3, ROM1, ROMO1, RORA-AS1, RPH3AL, RPL11, RPL13, RPL13P5, RPL13P8, RPL15,
RPL17, RPL17-C18orf32, RPL17P1, RPL17P19, RPL17P24, RPL17P32, RPL17P8, RPL18, RPL19, RPL21P54, RPL21P98, RPL22, RPL22L1, RPL23, RPL23AP21, RPL23AP70, RPL23AP79, RPL23AP8, RPL26L1, RPL26L1-AS1, RPL27A, RPL29, RPL30, RPL31P16, RPL32P3,
RPL35, RPL35A, RPL36, RPL36AP38, RPL36P8, RPL37A, RPL37A-DT, RPL37AP4, RPL38, RPL41, RPL5P30, RPL7, RPL7A, RPL7L1, RPL7L1P1, RPL8, RPLP0, RPLP1P13, RPN2, RPP21, RPP25, RPP25L, RPP40, RPPH1, RPRD1B,
RPRD2, RPS12, RPS13P1, RPS15AP24, RPS15AP35, RPS17, RPS19, RPS20, RPS21, RPS21-DT, RPS25, RPS25P10, RPS26, RPS27, RPS28P5, RPS3AP7, RPS4XP16, RPS4XP7, RPS6, RPS6KA3, RPS6KB1, RPS6KB2, RPS7, RPS8, RPS9,
RPSA, RPSAP34, RPTOR, RPUSD4, RRAS, RRBP1, RREB1, RRM2, RRP15, RRP36, RSAD1, RSBN1L, RSF1, RSPH14, RSPH4A, RSPO4, RSPRY1, RTBDN, RTF2, RTKN, RTN4, RUFY3, RUNDC3A, RUNX2, RUSC1,
RUSC1-AS1, RUSC2, RUSF1, RUSF1-DT, RUVBL2, RXFP3, RXRB, S100A1, S100A10, S100A11, S100A13, S100A16, S100A3, S100P, SACK1G, SAE1, SALL1, SALL2, SALL4, SAMD12, SAMD14, SAMD3, SAP130, SAP30L, SAPCD1,
SAR1A, SARS2, SASH1, SATB1, SATB2, SATB2-AS1, SAXO5, SBK1, SCAF8, SCAMP4, SCAMP5, SCAND1, SCAP, SCARB1, SCARNA12, SCARNA2, SCAT1, SCAT8, SCFD1, SCG3, SCGB1C2, SCLY, SCN1A, SCN7A, SCNN1B,
SCNN1D, SCO2, SCPEP1, SCRN2, SCRN3, SCUBE2, SCUBE3, SCYL1, SCYL2, SCYL2P1, SDAD1P1, SDC1, SDC2, SDCBP, SDCBP2, SDF2L1, SDHA, SDHAF2, SDHAP2, SDK1-AS1, SDK2, SDR39U1, SEC13, SEC14L1, SEC14L2,
SEC14L5, SEC23A, SEC23A-AS1, SEC23B, SEC23IP, SEC61A1, SEC63, SEH1L, SEL1L3, SELENOF, SELENOOLP, SELENOP, SELENOW, SELL, SEMA3B, SEMA3E, SEMA4A, SEMA4C, SENP1, SENP3, SENP7, SEPTIN1, SEPTIN11, SEPTIN4, SEPTIN5,
SEPTIN8, SEPTIN9, SEPTIN9-DT, SERGEF, SERINC4, SERPINA3, SERPINB9, SERPINC1, SERPINE2, SERPINH1, SERTAD2, SESN1, SESTD1, SET, SETD1B, SETD2, SETD4, SETD5, SETDB1, SETMAR, SETX, SEZ6L2, SF1, SF3A3, SF3B6,
SFSWAP, SFTA3, SFXN2, SFXN5, SGK1, SGK2, SGPL1, SGSM2, SH2B1, SH2D6, SH3BP2, SH3BP4, SH3BP5L, SH3D19, SH3GL1, SH3GLB1, SH3PXD2B, SH3YL1, SHANK2, SHARPIN, SHC1, SHFL, SHH, SHKBP1, SHLD1,
SHMT2, SHOX2, SHROOM1, SIAH1, SIGLEC1, SIGLEC15, SIGMAR1, SIK3, SIL1, SINHCAF, SIRAL1, SIRPA, SIRPG, SIRPG-AS1, SIRT1, SIRT4, SIRT5, SIRT7, SIX1, SIX3, SIX3-AS1, SIX4, SIX5, SKA2, SKAP2,
SKIC2, SKIC8, SKIDA1, SKIL, SLAIN2, SLC11A1, SLC11A2, SLC12A5, SLC12A5-AS1, SLC12A7, SLC12A9, SLC12A9-AS1, SLC13A3, SLC15A3, SLC16A1, SLC16A13, SLC16A3, SLC16A4, SLC17A7, SLC1A3, SLC1A4, SLC1A5, SLC1A6, SLC20A1, SLC20A2,
SLC22A1, SLC22A23, SLC22A8, SLC23A1, SLC23A2, SLC23A3, SLC24A1, SLC24A3-AS1, SLC25A12, SLC25A21-AS1, SLC25A25, SLC25A32, SLC25A37, SLC25A39, SLC25A4, SLC25A45, SLC25A5, SLC25A5-AS1, SLC25A53, SLC25A6, SLC27A1, SLC27A4, SLC27A5, SLC29A1, SLC29A4,
SLC2A11, SLC30A3, SLC31A1, SLC33A2, SLC34A1, SLC35B1, SLC35B2, SLC35B3, SLC35D1, SLC35E1, SLC35F5, SLC35H1, SLC38A10, SLC38A2, SLC38A2-AS1, SLC38A4-AS1, SLC38A5, SLC38A6, SLC38A8, SLC39A1, SLC39A10, SLC39A4, SLC39A5, SLC39A7, SLC39A8,
SLC39A9, SLC40A1, SLC41A3, SLC43A1, SLC44A1, SLC44A2, SLC44A4, SLC47A1P1, SLC48A1, SLC4A1, SLC4A1AP, SLC4A2, SLC4A3, SLC50A1, SLC5A2, SLC5A6, SLC5A9, SLC6A12, SLC6A16, SLC6A6, SLC7A2-IT1, SLC7A5, SLC7A5P1, SLC7A6, SLC7A7,
SLC7A8, SLC8A2, SLC9A1, SLC9A8, SLC9D1, SLCO2B1, SLCO4A1, SLITRK4, SLK, SLMAP, SLU7, SLX4IP, SLX9, SMAD1-AS1, SMAD2, SMAD3, SMAD5, SMARCA1, SMARCA2, SMARCD2, SMARCD3, SMARCE1P2, SMG1, SMG1P1, SMG1P3,
SMG5, SMG6, SMG7, SMG7-AS1, SMG8, SMG9, SMIM14, SMIM14-DT, SMIM15, SMIM15P2, SMIM19, SMIM22, SMIM24, SMIM26, SMOX, SMPD4, SMPD4BP, SMUG1, SMYD5, SNAI1, SNAP25, SNAP25-AS1, SNAP29, SNCG, SNHG11,
SNHG12, SNHG17, SNHG19, SNHG21, SNHG25, SNHG26, SNHG3, SNHG32, SNHG4, SNHG5, SNHG8, SNIP1, SNORA12, SNORA16A, SNORA21, SNORA24, SNORA30, SNORA33, SNORA48, SNORA50C, SNORA51, SNORA57, SNORA63, SNORA71C, SNORA73A,
SNORA75, SNORA80C, SNORC, SNORD100, SNORD101, SNORD104, SNORD118, SNORD12C, SNORD13D, SNORD17, SNORD18A, SNORD20, SNORD3J, SNORD46, SNORD48, SNORD54, SNORD55, SNORD57, SNORD58B, SNORD59A, SNORD60, SNORD62B, SNORD84, SNRNP200, SNRNP35,
SNRNP70, SNRPA, SNRPB2, SNRPC, SNRPD1, SNRPD2, SNRPD3, SNTB1, SNTB2, SNX1, SNX12, SNX14, SNX17, SNX21, SNX32, SNX33, SNX5, SOAT1, SOCS3, SOCS3-DT, SOCS5P4, SOD2, SORT1, SOS1, SOX12,
SOX15, SOX18, SOX2-OT, SOX5, SOX9, SOX9-AS1, SP1, SP100, SP140, SP3, SP5, SP7, SPACA5, SPACA6, SPACA9, SPAG1, SPAG4, SPAG7, SPAG9, SPART, SPART-AS1, SPATA1, SPATA20, SPATA33, SPATA6L,
SPCS3-AS1, SPECC1, SPEG, SPG21, SPHK1, SPHK2, SPIN1, SPIRE1, SPIRE2, SPMIP6, SPON2, SPOP, SPOUT1, SPPL2A, SPPL3, SPRED1, SPRED2, SPRED3, SPRR4, SPRY1, SPRY2, SPRY4, SPRYD3, SPRYD4, SPTLC2,
SPTSSA, SPTY2D1, SQSTM1, SRC, SRCAP, SRCIN1, SRD5A1, SREBF1, SREBF2, SREK1IP1P2, SRF, SRM, SRP54, SRPK1, SRPK2, SRPRA, SRRD, SRRM1, SRRM2, SRRM2-AS1, SRRM3, SRSF10, SRSF2, SRSF4, SRSF5,
SRSF6, SRSF7, SS18L1, SSB, SSBP1, SSBP3, SSH2, SSR1, SSR2, SSR4P1, SSX2IP, ST18, ST3GAL5, ST6GALNAC1, ST6GALNAC2P1, ST6GALNAC6, STAG3, STARD3, STAT1, STAT2, STAT3, STAT4-AS1, STAT5B, STAT6, STAU1,
STBD1, STC2, STIM2, STING1, STIP1, STK10, STK11IP, STK24, STK25, STK3, STK31, STK35, STK36, STK38L, STK40, STKLD1, STMN1, STMN3, STMP1, STN1, STOML1, STON1, STON1-GTF2A1L, STOX2, STPG2,
STRAP, STRN3, STT3A, STT3A-AS1, STT3B, STX10, STX16, STX16-NPEPL1, STX18, STX18-AS1, STX1B, STX2, STX5-DT, STX8, STXBP3, STYK1, STYXL1, SUB1, SUCLA2, SUCLG1, SUCO, SUGCT, SUGP2, SUGT1, SUGT1-DT,
SUGT1P4-STRA6LP, SULF2, SULT1A2, SULT1C2P2, SULT6B1, SUMO2, SUN2, SUPT16H, SUPT3H, SUPT4H1, SUPT5H, SUPT7L, SURF1, SURF2, SUZ12, SVIP, SWT1, SYBU, SYCE1, SYCE3, SYCP1, SYCP2, SYDE2, SYMPK, SYN1,
SYNCRIP, SYNE1, SYNE2, SYNGAP1, SYNGR2, SYNJ1, SYP, SYPL1, SYPL1P2, SYT1, SYT17, SYT5, SYT7, SYTL1, SYTL2, SZRD1, SZT2, TAB2, TAC3, TACC1, TACO1, TAF1B, TAF1D, TAF4, TAF6L,
TALDO1, TAMALIN, TANC1, TANGO2, TANGO6, TAOK1, TAOK2, TAOK3, TAP2, TAPBP, TAPBPL, TARDBP, TARS1, TARS2, TAS1R1, TASOR, TASP1, TAT, TBC1D10A, TBC1D10C, TBC1D13, TBC1D14, TBC1D16, TBC1D2, TBC1D4,
TBC1D5, TBCB, TBCC, TBCD, TBCK, TBL1X, TBL3, TBPL1, TBX15, TBX19, TBX3, TBX4, TBXAS1, TC2N, TCAF1, TCAIM, TCEA1, TCEA2, TCF12, TCF25, TCF4, TCF7L2, TCHHL1, TCIM, TCOF1,
TCP11, TDP2, TDRD3, TDRD9, TDRP, TEAD1, TEAD2, TEAD3, TEDC1, TEF, TEKT1, TEKT5, Telomerase-vert, TENT2, TEPSIN, TERC, TERF1, TERF2, TERLR1, TESC, TESMIN, TET1, TEX2, TEX41, TEX9,
TF, TFAP2A, TFAP2C, TFB1M, TFB2MP1, TFEB, TFIP11, TFIP11-DT, TFPI, TFPT, TFR2, TGFA, TGFB1, TGFB1I1, TGFBI, TGFBR1, TGFBR2, TGFBR3, TGFBR3L, TGIF1, TGIF2, TGIF2-RAB5IF, TGM2, TGM6, TGM7,
TGOLN2, THADA, THAP11, THAP2, THBS3-AS1, THEM4, THEMIS, THOC1, THOC2, THOC5, THOC6, THPO, THRA, THRB, THUMPD2, THUMPD3-AS1, TIA1, TIAL1, TICAM2, TIGAR, TIGD3, TIGD5, TIGIT, TIMM17A, TIMM29,
TIMM8B, TIMM9, TIMP1, TIMP2, TINF2, TIPE3, TJAP1, TJP3, TK2, TLCD1, TLCD3B, TLDC2, TLE2, TLE3, TLE4, TLK1, TLK2, TLN1, TLNRD1, TLX2, TM2D2, TM4SF1, TM4SF1-AS1, TM7SF3, TM9SF1,
TM9SF2, TM9SF3, TMBIM1, TMBIM6, TMBIM7P, TMC5-AS1, TMC6, TMCO1, TMED1, TMED3, TMEM102, TMEM106A, TMEM120A, TMEM120B, TMEM126B, TMEM130, TMEM132A, TMEM132B, TMEM141, TMEM145, TMEM147, TMEM147-AS1, TMEM14C, TMEM150B, TMEM160,
TMEM164, TMEM178A, TMEM179B, TMEM18, TMEM18-DT, TMEM182, TMEM186, TMEM191C, TMEM198B, TMEM203, TMEM208, TMEM214, TMEM217, TMEM218, TMEM222, TMEM229B, TMEM230, TMEM239, TMEM25, TMEM250, TMEM253, TMEM256, TMEM258, TMEM263, TMEM263-DT,
TMEM266, TMEM277P, TMEM30A-DT, TMEM33, TMEM39A, TMEM41A, TMEM44, TMEM50B, TMEM51, TMEM51-AS1, TMEM62, TMEM63A, TMEM63B, TMEM69, TMEM74B, TMEM79, TMEM82, TMEM87A, TMEM87B, TMEM88, TMEM9, TMEM91, TMEM94, TMPO, TMPOP2,
TMPRSS6, TMPRSS7, TMSB4XP3, TMT1B, TMTC3, TMUB1, TMX4, TNFAIP3, TNFRSF10B, TNFRSF12A, TNFRSF17, TNFRSF1A, TNFRSF21, TNFRSF25, TNFRSF6B, TNFSF14, TNFSF18, TNIP1, TNIP2, TNNC1, TNPO2, TNRC18, TNRC6A, TNRC6C, TNS1,
TNS2, TNS2-AS1, TNS3, TNXB, TOB1, TOB1-AS1, TOB2, TOE1, TOLLIP, TOMM40L, TOMM6, TOP1, TOP3B, TOR1AIP1, TOX3, TP53, TP53I3, TP53RK, TP53TG5, TPBG, TPD52, TPD52L2, TPI1, TPM1, TPM4,
TPR, TPRG1L, TPSP2, TPT1, TPTEP1, TRA2A, TRABD2B, TRAF3IP2-AS1, TRAF7, TRAJ18, TRAJ29, TRAJ47, TRAM1, TRAPPC12, TRAPPC14, TRAPPC4, TRAPPC5, TRAPPC6A, TRAPPC6B, TRAPPC9, TRAV12-2, TRAV26-1, TRAV26-2, TRAV27, TRAV28,
TRAV31, TRAV33, TRAV34, TRAV39, TRAV8-1, TRBV11-3, TRBVA, TRDMT1, TRERF1, TRGV2, TRIB1, TRIB2, TRIB3, TRIM13, TRIM16L, TRIM2, TRIM22, TRIM24, TRIM28, TRIM31, TRIM33, TRIM39, TRIM41, TRIM44, TRIM6,
TRIM6-TRIM34, TRIM62, TRIM67, TRIM9, TRIO, TRIP12, TRIP13, TRIQK, TRMT10A, TRMT112, TRMT2A, TRMT5, TRNP1, TRPC4AP, TRPV4, TRRAP, TRUB1, TSC1, TSC22D1, TSC22D2, TSC22D3, TSC22D4, TSEN15, TSEN34, TSGA13,
TSHZ1, TSHZ2, TSKU, TSLIG2, TSLIG3C, TSN, TSNARE1, TSPAN1, TSPAN10, TSPAN31, TSPAN32, TSPAN5, TSPAN9, TSR1, TTBK1, TTC14, TTC14-DT, TTC17, TTC21B, TTC27, TTC28, TTC3, TTC31, TTC33, TTC36-AS1,
TTC38, TTC39C, TTC4, TTC41P, TTC5, TTC6, TTLL4, TTLL9, TTPAL, TTYH1, TUBA1C, TUBA3FP, TUBA4A, TUBA4B, TUBB, TUBB1, TUBB2A, TUBB3, TUBG2, TUFM, TUFT1, TULP3, TULP4, TUT4, TUT7,
TWF2-DT, TXNDC12, TXNDC9, TXNIP, TXNL1, TXNRD2, TYRO3, TYSND1, TYW3, TYW5, TZMP1, U2AF2, U47924.2, U91324.1, UBA5, UBA6, UBA6-DT, UBAP1, UBAP2L, UBASH3B, UBB, UBC, UBE2B, UBE2C, UBE2D1,
UBE2D2, UBE2D3, UBE2E1, UBE2E3, UBE2G2, UBE2H, UBE2I, UBE2J1, UBE2J2, UBE2L5, UBE2M, UBE2N, UBE2Q1, UBE2Q2, UBE2V1, UBE2Z, UBE3A, UBFD1, UBL7, UBOX5, UBOX5-AS1, UBTD2, UBTF, UBXN2A, UBXN4,
UCKL1, UCP2, UFL1, UGDH, UGDH-AS1, UGGT1, UGGT2, UGP2, UGT2B10, UICLM, ULK1, ULK4, UMLILO, UMPS, UNC119, UNC45A, UNC5CL, UNC80, UNC93A, UNG, UNKL, UPF1, UPF3A, UPP1, UPP2,
UQCC1, UQCRH, UQCRHL, UQCRHP1, URM1, UROD, UROS, USF2, USF3, USH1G, USP11, USP14, USP21, USP22, USP32, USP34, USP34-DT, USP37, USP39, USP40, USP47, USP49, USP54, USP7, USPL1,
UTP18, UTP3, UTP4, UTS2, UTS2B, VAMP1, VANGL2, VARS1, VARS2, VASH2, VAT1, VAV3, VAX2, VCL, VCP, VEGFA, VEGFB, VEZF1, VEZT, VIL1, VILL, VIPAS39, VKORC1, VKORC1L1, VLDLR,
VLDLR-AS1, VMP1, VNN2, VOPP1, VPS13D, VPS26BP1, VPS26C, VPS28, VPS35, VPS37D, VPS41, VPS50, VPS51, VPS52, VPS54, VPS72, VPS8, VRTN, VSIG10L, VSNL1, VSTM2L, VTI1A, VWA3A, VWA7, WAC,
WAPL-DT, WARS2-AS1, WASF1, WASF2, WASH6P, WASHC3, WASL, WASL-DT, WDFY1, WDFY3, WDFY3-AS2, WDPCP, WDR1, WDR11, WDR11-DT, WDR12, WDR24, WDR27, WDR35, WDR38, WDR43, WDR45B, WDR46, WDR53, WDR59,
WDR6, WDR70, WDR75, WDR81, WDR83, WDR83OS, WDR89, WEE2-AS1, WFDC3, WHR1, WIPF2, WIZ, WNK4, WNT10B, WNT2B, WNT5B, WRAP53, WRAP73, WRNIP1, WSB2, WTAP, WWC1, WWC2-AS2, WWOX-AS1, WWP1,
WWP2, XAB2, XNDC1N, XPO1, XPO5, XPO6, XPOT, XRCC3, XRCC5, XRN1, XRRA1, XYLT1, YAP1, YBX1, YES1, YIPF2, YIPF7, YJU2, YME1L1, YPEL1, YPEL2, YTHDC1, YTHDF3, YWHAE, YWHAG,
YWHAQ, YWHAZ, YY1AP1, Y_RNA, Z82217.1, Z82244.2, Z99774.1, ZACN, ZBED5, ZBED5-AS1, ZBED6, ZBTB1, ZBTB11, ZBTB12, ZBTB14, ZBTB18, ZBTB2, ZBTB20, ZBTB20-AS4, ZBTB22, ZBTB25, ZBTB34, ZBTB37, ZBTB4, ZBTB41,
ZBTB44, ZBTB44-DT, ZBTB5, ZBTB7A, ZBTB7B, ZC3H10, ZC3H12A, ZC3H13, ZC3H4, ZC3H6, ZC3H7A, ZC3H8, ZC3HC1, ZCCHC24, ZCWPW1, ZDHHC1, ZDHHC14, ZDHHC16, ZDHHC2, ZDHHC20, ZDHHC21, ZDHHC6, ZEB1, ZEB1-AS1, ZEB2,
ZEB2-AS1, ZER1, ZFAND1, ZFAND2B, ZFAND3, ZFAND5, ZFAND6, ZFAS1, ZFC3H1, ZFHX2, ZFHX3, ZFHX3-AS1, ZFHX4, ZFP14, ZFP36, ZFP36L1, ZFP36L2, ZFP42, ZFP64, ZFP69, ZFPL1, ZFR, ZFY, ZFYVE21, ZFYVE26,
ZFYVE28, ZFYVE9, ZGPAT, ZHX1, ZHX3, ZIC1, ZIC2, ZIM2-AS1, ZKSCAN1, ZKSCAN2, ZKSCAN2-DT, ZKSCAN5, ZMAT2, ZMIZ1, ZMIZ1-AS1, ZMPSTE24, ZMYM1, ZMYND15, ZMYND8, ZNF10, ZNF101, ZNF112, ZNF114, ZNF121, ZNF133,
ZNF140, ZNF143, ZNF143-AS1, ZNF146, ZNF148, ZNF165, ZNF189, ZNF19, ZNF200, ZNF202, ZNF205, ZNF207, ZNF212, ZNF213-AS1, ZNF217, ZNF219, ZNF230, ZNF230-DT, ZNF236, ZNF24, ZNF25-DT, ZNF256, ZNF264, ZNF274, ZNF280B,
ZNF280D, ZNF292, ZNF296, ZNF3, ZNF318, ZNF320, ZNF322, ZNF334, ZNF337-AS1, ZNF341, ZNF341-AS1, ZNF35, ZNF362, ZNF384, ZNF385A, ZNF385D, ZNF398, ZNF407, ZNF408, ZNF419, ZNF423, ZNF425, ZNF426, ZNF442, ZNF444,
ZNF45, ZNF451, ZNF460, ZNF487, ZNF490, ZNF503, ZNF503-AS1, ZNF503-AS2, ZNF507, ZNF510, ZNF512B, ZNF516-DT, ZNF521, ZNF524, ZNF540, ZNF563, ZNF565, ZNF572, ZNF574, ZNF580, ZNF581, ZNF592, ZNF596, ZNF599, ZNF609,
ZNF629, ZNF630, ZNF639, ZNF641, ZNF646, ZNF652, ZNF653, ZNF654, ZNF655, ZNF668, ZNF687, ZNF688, ZNF691, ZNF691-DT, ZNF696, ZNF706, ZNF71, ZNF710, ZNF721, ZNF740, ZNF747, ZNF76, ZNF763, ZNF768, ZNF780A,
ZNF790, ZNF800, ZNF814, ZNF821, ZNF823, ZNF830, ZNF837, ZNF862, ZNF892, ZNFX1, ZNRF1, ZPR1, ZRANB2, ZRANB2-DT, ZRANB3, ZSCAN16-AS1, ZSCAN21, ZSCAN9, ZSWIM8, ZWILCH, ZWINT, ZXDC, ZYX, ZZZ3

Factor: PCBP2 (poly(rC) binding protein 2)
